# MAP kinase tyrosine/serine/threonine phosphatase activity

Organism: Canis lupus familiaris
Source: Gene Ontology annotations
Aspect: molecular function
Evidence codes: IBA biological aspect of ancestor; IEA electronic annotation

Catalysis of the reaction: MAP kinase serine/threonine/tyrosine phosphate + H2O = MAP kinase serine/threonine/tyrosine + phosphate.

Genes annotated directly (3):
- DUSP16 (dual specificity phosphatase 16): enables, IEA; IBA
- DUSP10 (dual specificity phosphatase 10): enables, IEA; IBA
- DUSP6 (dual specificity phosphatase 6): enables, IEA; IBA

Genes annotated directly: enables, IEA (9):
- DUSP1 (dual specificity phosphatase 1)
- DUSP14 (dual specificity phosphatase 14)
- DUSP18 (dual specificity phosphatase 18)
- DUSP2 (dual specificity phosphatase 2)
- DUSP21 (dual specificity phosphatase 21)
- DUSP4 (dual specificity phosphatase 4)
- DUSP5 (dual specificity phosphatase 5)
- DUSP8 (dual specificity phosphatase 8)
- DUSP9 (dual specificity phosphatase 9)

Identifier: GO:0017017
Synonyms: dual-specificity MAP kinase phosphatase activity
Parent terms: is a protein tyrosine/serine/threonine phosphatase activity; is a MAP kinase phosphatase activity
